Gene set: Human parechovirus 6 2C
Species: Homo sapiens
Database: Enrichr library Virus-Host PPI P-HIPSTer 2020
Set type: human proteins that interact, or are predicted to interact, with a virus or viral protein
Resource: http://phipster.org/

Genes (26):
STAT1, ITGA4, YWHAQ, FTH1, ESR1, SRC, YWHAZ, APP, UBC, ATM, VCP, PSMC4, YWHAE, YWHAB, STAT3, TAP2, SFN, CTNNB1, RAD23B, GRB2, EP300, TK1, BRCA1, YWHAG, CD8A,
YWHAH
